mmu-miR-496a-3p
Mus musculus, DIANA-TarBase v9

Targets supported by HITS-CLIP (2):
- Ankfy1 (ankyrin repeat and FYVE domain containing 1)
- Rack1 (receptor for activated C kinase 1)
